Organism: Caenorhabditis elegans
Source: WormEnrichr library GO Biological Process GeneRIF
Set type: genes linked to the term through PubMed papers that mention both

Genes (20):
- atfs-1 (Stress activated transcription factor atfs-1)
- cdc-48.1 (Transitional endoplasmic reticulum ATPase homolog 1)
- chn-1 (E3 ubiquitin-protein ligase CHIP)
- clpp-1 (ATP-dependent Clp protease proteolytic subunit 1, mitochondrial)
- cox-5B (COX5B-domain-containing protein)
- daf-16 (Forkhead box protein O)
- daf-28 (uncharacterized protein)
- daf-7 (Dauer larva development regulatory growth factor daf-7)
- dct-17 (CUB-like domain-containing protein)
- haf-1 (HAlF transporter (PGP related))
- hpl-2 (Chromobox protein homolog hpl-2)
- ire-1 (Serine/threonine-protein kinase;non-specific serine/threonine protein kinase)
- jamp-1 (JNK1/MAPK8-associated membrane protein homolog)
- mdt-15 (Mediator of RNA polymerase II transcription subunit 15)
- mev-1 (Succinate dehydrogenase cytochrome b560 subunit, mitochondrial)
- nuo-6 (NADH dehydrogenase)
- octr-1 (G-protein coupled receptors family 1 profile domain-containing protein)
- pgp-3 (Multidrug resistance protein pgp-3)
- slc-25A37 (Mitoferrin)
- tdp-1 (Tar DNA-binding protein homolog 1)

Set: response to misfolded protein (GO:0051788)
